GO term: mitochondrial ribonuclease P complex
Species: Homo sapiens
Database: Gene Ontology annotations
Description: A ribonuclease P complex located in the mitochondrion of a eukaryotic cell, where it catalyzes the 5' endonucleolytic cleavage of precursor tRNAs to yield mature tRNAs. The subunit composition of mitochondrial ribonuclease P complexes varies between species. The complex contains a single RNA molecule and a single protein molecule in yeast (PMID:12045094), but comprises three proteins and lacks an RNA component in humans.
Identifier: GO:0030678
Synonyms: mitochondrial RNase P complex
Parent terms: is a ribonuclease P complex; is a mitochondrial protein-containing complex
Aspect: cellular component
Evidence codes: IBA biological aspect of ancestor; IDA direct assay; IPI physical interaction; TAS traceable author statement

Genes annotated directly (3):
- HSD17B10 (hydroxysteroid 17-beta dehydrogenase 10): part of, TAS PMID:23042678; IDA PMID:25925575; IDA PMID:28888424; IPI PMID:29880640
- PRORP (protein only RNase P catalytic subunit): part of, TAS PMID:23042678; IDA PMID:25953853; IPI PMID:29880640; IBA
- TRMT10C (tRNA methyltransferase 10C, mitochondrial RNase P subunit): part of, TAS PMID:23042678; IPI PMID:29880640
